GO term: spinal cord anterior/posterior patterning
Species: Danio rerio
Database: Gene Ontology annotations
Description: The process that regulates the coordinated growth and differentiation that establishes the non-random anterior-posterior spatial arrangement of the spinal cord.
Identifier: GO:0021512
Synonyms: spinal cord anterior-posterior patterning
Parent terms: is a anterior/posterior pattern specification; part of spinal cord patterning
Aspect: biological process
Evidence codes: IMP mutant phenotype

Genes annotated directly (2):
- wnt8a (wingless-type MMTV integration site family, member 8a): acts upstream of or within, IMP PMID:11566861
- sspo (SCO-spondin): involved in, IMP PMID:32409296
